Organism: Dictyostelium discoideum
Source: Gene Ontology annotations
Aspect: biological process
Evidence codes: TAS traceable author statement

Genes annotated directly (3):
- DDB_G0275389 (hypothetical protein): acts upstream of or within, TAS PMID:26852331
- DDB_G0283573 (hypothetical protein): acts upstream of or within, TAS PMID:26852331
- tom7: acts upstream of or within, TAS PMID:15155803

GO term: protein insertion into mitochondrial outer membrane
The process comprising the insertion of proteins from outside the organelle into the mitochondrial outer membrane, mediated by large outer membrane translocase complexes.
Identifier: GO:0045040
Synonyms: mitochondrial outer membrane protein import; protein import into mitochondrial outer membrane; protein transport into mitochondrial outer membrane
Parent terms: is a outer mitochondrial membrane organization; is a protein insertion into mitochondrial membrane
